# pyrimidine-containing compound salvage (GO:0008655)

Organism: Homo sapiens
Source: miEAA, GO Annotations indirect mature

microRNAs (1):
hsa-miR-335-5p
